# hydroflumethiazide pharmacodynamics pathway

Organism: Rattus norvegicus
Source: Rat Genome Database Pathway Ontology annotations
Evidence codes: ISO sequence orthology

The pathway of hydroflumethiazide-target interaction and of the biochemical or physiological responses to drug. The drug reduces sodium reabsorption in the distal convoluted tubule of kidney nephron. Genetic variations can cause differences in the response of the organism to the drug.

Genes annotated directly: ISO from SMPDB (33):
- Aqp1 (aquaporin 1)
- Aqp2 (aquaporin 2)
- Aqp3 (aquaporin 3 (Gill blood group))
- Atp1a1 (ATPase Na+/K+ transporting subunit alpha 1)
- Atp1a2 (ATPase Na+/K+ transporting subunit alpha 2)
- Atp1a3 (ATPase Na+/K+ transporting subunit alpha 3)
- Atp1a4 (ATPase Na+/K+ transporting subunit alpha 4)
- Atp1b1 (ATPase Na+/K+ transporting subunit beta 1)
- Atp1b2 (ATPase Na+/K+ transporting subunit beta 2)
- Atp1b3 (ATPase Na+/K+ transporting subunit beta 3)
- Atp1b4 (ATPase Na+/K+ transporting family member beta 4)
- Clcnka (chloride voltage-gated channel Ka)
- Fxyd2 (FXYD domain-containing ion transport regulator 2)
- Nr3c2 (nuclear receptor subfamily 3, group C, member 2)
- Scnn1a (sodium channel epithelial 1 subunit alpha)
- Scnn1b (sodium channel epithelial 1 subunit beta)
- Scnn1g (sodium channel epithelial 1 subunit gamma)
- Slc12a1 (solute carrier family 12 member 1)
- Slc12a3 (solute carrier family 12 member 3)
- Slc12a6 (solute carrier family 12, member 6)
- Slc14a2 (solute carrier family 14 member 2)
- Slc1a1 (solute carrier family 1 member 1)
- Slc22a2 (solute carrier family 22 member 2)
- Slc22a6 (solute carrier family 22 member 6)
- Slc38a4 (solute carrier family 38, member 4)
- Slc3a1 (solute carrier family 3 member 1)
- Slc3a2 (solute carrier family 3 member 2)
- Slc6a20a (solute carrier family 6 member 20a)
- Slc7a5 (solute carrier family 7 member 5)
- Slc7a6 (solute carrier family 7 member 6)
- Slc7a7 (solute carrier family 7 member 7)
- Slc7a8 (solute carrier family 7 member 8)
- Slc7a9 (solute carrier family 7 member 9)

Identifier: PW:0002379
Parent terms: is a hydroflumethiazide drug pathway
